Organism: Homo sapiens
Source: DSigDB
Evidence: kinase inhibitor profiling, Roche panel

Targets (3):
- CLK4 (CDC like kinase 4): Ki 5.01187 nM
- CDC7 (cell division cycle 7): Ki 5.01187 nM
- GSK3B (glycogen synthase kinase 3 beta): Ki 2.51189 nM

Compound: Kinome_1169
